GO term: low-density lipoprotein particle mediated signaling
Species: Canis lupus familiaris
Database: Gene Ontology annotations
Description: The series of molecular signals mediated by the detection of low-density lipoprotein particle.
Identifier: GO:0055096
Synonyms: low-density lipoprotein mediated signalling; low-density lipoprotein particle mediated signal transduction; low-density lipoprotein particle-mediated signaling
Parent terms: is a lipoprotein particle mediated signaling; part of cellular response to low-density lipoprotein particle stimulus
Aspect: biological process
Evidence codes: IEA electronic annotation

Genes annotated directly (2):
- CD36 (CD36 molecule): involved in, IEA
- CDH13 (cadherin 13): involved in, IEA
